Organism: Schizosaccharomyces pombe
Source: Gene Ontology annotations
Aspect: molecular function
Evidence codes: IDA direct assay

Genes annotated directly (1):
- mam2: enables, IDA PMID:15659165

GO term: mating-type P-factor pheromone receptor activity
Combining with the mating-type peptide pheromone P-factor and transmitting the signal across the membrane to initiate a change in cell activity. P-factor is a polypeptide of 23 residues, with the sequence Thr-Tyr-Ala-Asp-Phe-Leu-Arg-Ala-Tyr-Gln-Ser-Trp-Asn-Thr-Phe-Val-Asn-Pro-Asp-Arg-Pro-Asn-Leu, and is a peptide pheromone released by Schizosaccharomyces pombe cells of the cellular mating type Plus.
Identifier: GO:0036320
Synonyms: P-factor mating pheromone receptor activity; P-factor receptor activity
Parent terms: is a mating-type factor pheromone receptor activity; is a peptide pheromone receptor activity
